megaesophagus
Homo sapiens, Harmonizome dataset DISEASES Text-mining Gene-Disease Association Evidence Scores

Set type: disease
Association: gene-disease associations from automated text-mining of biomedical literature
Measurement: association by text-mining

Genes (29):
NECTIN3, CDON, FHIT, NCOA3, LHX3, TEF, SRRM1, YES1, CLTC, UBA52, ADD1, HSPA9, GAN, TP63, FUT2, RAG1, TIA1, DBH, TAC1, MKI67, CXCL9, PCNA, TP53, MUC5B, FGFR1,
VIP, PIK3CA, B3GAT1, GFAP
